Gene set: Cicatrix, Hypertrophic
Species: Homo sapiens
Database: Enrichr library DisGeNET
Set type: genes associated with a disease
Resource: https://www.disgenet.org

Genes (84):
MIR98 PTEN TGFB1I1 F2RL1 MIR181C SLC52A1 CDKN3 DCN CXCL12 TPM3 SLC33A1 MARK2 CXCR4 IFNG TGFBR1 MIR145 SFRP2 PCNA PWAR1 NREP LTBR ITGB2 TGFBR2 MMP1 ZEB1
MIR31 COL1A2 MMRN1 CCND1 ATM CKAP4 BCL2 FN1 SMAD7 MIR200B PGR-AS1 IGF1 UVRAG SERPINE1 IL10 MIR192 SMN2 S100A8 SMN1 SLC52A2 SMAD2 TIMP1 COL18A1 MMP3 TGFB1
RPE65 AKT1 MIR21 RAG2 TRPC3 MSC MIR143 SLC12A9 IL6 MIR10A MC1R VIM TP63 COL3A1 PLAU AGTR2 PIK3CA AGTR1 F2R CCN2 NR1I2 EGF TP53 TRADD AGT
TGFB3 MIR185 CASP3 FKBP10 IL15 CDKN1A NOS3 PTPN5 TNF
